Organism: Caenorhabditis elegans
Source: Alliance of Genome Resources curated wild-type expression

Genes expressed here (4):
- egl-18 (Putative transcription factor egl-18): (Nematoda Life Stage, in situ reporter) PMID:11532911
- elt-6 (Transcription factor elt-6): (Nematoda Life Stage, in situ reporter) PMID:11532911
- hlh-2 (Helix-loop-helix protein hlh-2): (Nematoda Life Stage, immunohistochemistry) PMID:9187144
- ten-1 (EGF-like domain-containing protein;Teneurin-1;Tox-GHH domain-containing protein): (Nematoda Life Stage, in situ reporter) PMID:15936327

Structure: ABprappap
embryonic cell
Identifier: WBbt:0006220
Parent terms: is a embryonic cell
